# Enoxacin

Organism: Homo sapiens
Source: miEAA, SM2miR mature

microRNAs (36):
hsa-let-7a-5p, hsa-let-7b-5p, hsa-let-7i-5p, hsa-miR-101-3p, hsa-miR-122-5p, hsa-miR-124-3p, hsa-miR-125a-3p, hsa-miR-125b-5p, hsa-miR-126-3p, hsa-miR-128-3p, hsa-miR-139-5p, hsa-miR-143-3p, hsa-miR-146a-5p, hsa-miR-152-3p, hsa-miR-16-5p, hsa-miR-181a-5p, hsa-miR-181b-5p, hsa-miR-18a-3p, hsa-miR-190a-5p, hsa-miR-193a-3p, hsa-miR-193b-3p, hsa-miR-199a-3p, hsa-miR-199b-5p, hsa-miR-205-5p, hsa-miR-21-5p,
hsa-miR-212-3p, hsa-miR-23a-3p, hsa-miR-26a-5p, hsa-miR-29b-3p, hsa-miR-29c-3p, hsa-miR-30a-5p, hsa-miR-30e-5p, hsa-miR-31-5p, hsa-miR-7-5p, hsa-miR-96-5p, hsa-miR-99a-5p
